Relations of Homo sapiens POLL in MSigDB transcription factor motif sets, through Pathway Commons

POLL has its expression controlled by ELK1; ETS1; ETV7; GABPA; GABPB2; IRF7; MYOD1; REPIN1; RFX1; TCF12; UBP1.